5-Hydroxyindoleacetaldehyde
Homo sapiens, Harmonizome dataset HMDB Metabolites of Enzymes

Link: http://www.hmdb.ca/metabolites/HMDB04073
Set type: metabolite
Association: protein-metabolite associations by manual literature curation
Measurement: association by literature curation

Genes (11):
AOX1, MAOA, INMT, MAOB, ALDH7A1, ALDH2, PRMT3, ALDH9A1, ALDH1A3, ALDH3A2, ALDH1B1
